circadian sleep/wake cycle, sleep
Homo sapiens, Gene Ontology annotations

The part of the circadian sleep/wake cycle where the organism is asleep.

Identifier: GO:0050802
Parent terms: is a circadian sleep/wake cycle process; is a sleep
Aspect: biological process
Evidence codes: IEA electronic annotation; ISS sequence or structural similarity

Genes annotated directly (1):
- PLN (phospholamban): involved in, ISS; IEA
